regulation of heart rate by cardiac conduction
Canis lupus familiaris, Gene Ontology annotations

A cardiac conduction process that modulates the frequency or rate of heart contraction.

Identifier: GO:0086091
Parent terms: is a regulation of heart rate; is a cardiac conduction
Aspect: biological process
Evidence codes: IBA biological aspect of ancestor; IEA electronic annotation

Genes annotated directly: involved in, IEA (16):
- ACE (angiotensin I converting enzyme)
- CACNA1D (calcium voltage-gated channel subunit alpha1 D)
- CACNA2D1 (calcium voltage-gated channel auxiliary subunit alpha2delta 1)
- CACNB2 (calcium voltage-gated channel auxiliary subunit beta 2)
- CAV1 (caveolin 1)
- CTNNA3 (catenin alpha 3)
- DSC2 (desmocollin 2)
- DSG2 (desmoglein 2)
- DSP (desmoplakin)
- HCN4 (hyperpolarization activated cyclic nucleotide gated potassium channel 4)
- KCNA5 (potassium voltage-gated channel subfamily A member 5)
- KCNQ1 (potassium voltage-gated channel subfamily Q member 1)
- PKP2 (plakophilin 2)
- SCN1B (sodium voltage-gated channel beta subunit 1)
- SCN2B (sodium voltage-gated channel beta subunit 2)
- SCN5A (sodium voltage-gated channel alpha subunit 5)

Genes annotated directly: involved in, IBA; IEA (8):
- KCNH2 (potassium voltage-gated channel subfamily H member 2)
- A0A8I3PYI8
- KCNH6 (potassium voltage-gated channel subfamily H member 6)
- SCN3B (sodium voltage-gated channel beta subunit 3)
- KCNE3 (potassium voltage-gated channel subfamily E regulatory subunit 3)
- A0A8I3P4I4
- KCNE2 (potassium voltage-gated channel subfamily E regulatory subunit 2)
- KCNE5 (potassium voltage-gated channel subfamily E regulatory subunit 5)
